Organism: Homo sapiens
Source: miEAA, GO Annotations indirect mature

microRNAs (4):
hsa-miR-25-3p, hsa-miR-324-3p, hsa-miR-330-5p, hsa-miR-218-5p

microRNA set: cleavage involved in rRNA processing (GO:0000469)
